Organism: Homo sapiens
Source: Harmonizome dataset GO Biological Process Annotations 2025
Set type: biological process
Association: gene-biological process associations from curated gene annotations
Measurement: association by literature curation

Genes (8):
CDC20, NRXN1, RELN, NEURL1, NEUROD2, DAB2IP, ANAPC2, CAMK2B

Gene list: positive regulation of synapse maturation
Any process that increases the extent of synapse maturation, the process that organizes a synapse so that it attains its fully functional state. (Gene Ontology, GO_0090129)
Link: http://amigo.geneontology.org/amigo/term/GO:0090129
